Factor: STAG2 (STAG2 cohesin complex component)
Organism: Homo sapiens
Source: ChIP-Atlas target genes
Method: ChIP-seq peaks within 1 kb of the transcription start site, averaged over public experiments; at most 1,000 genes are listed

Genes ranked by mean peak score (1000):
PAFAH2 TRAPPC3 AHCY DHX8 ATG16L1 CCDC83 TAP2 PTPRU B9D1 CCR7 CHD1L POU2F2 PPP1R3B SGPL1 ARRDC2 RET CLTB SEMA3B TLCD1 RRP9 PARP3 PTK6 TMCC2 GRM4 DENR
CD8A SLC12A9 CA11 FMNL3 CCDC124 MGAT5B ZNF843 KCTD14 MLF2 COMTD1 MAPKAPK3 DACT3 PPARD TCTN3 WDR38 LPIN3 HNRNPH1 MRO MRPL38 FAAP20 SPATA20 STK10 EID2B ASF1B EPHB3
OXTR MAP4K5 ATL1 RWDD3 ADCK5 GNAI2 CPED1 SF3A2 PLEKHJ1 RGPD8 RGPD5 TSLIG3C PRIM2 GTF2H2C GTF2H2C_2 RGPD6 BMP1 NFKBIL1 ATP6V1G2 FES CPNE5 EIF3C VPS36 CENPB CDC25B
KCNH1 EHD2 GSE1 NES SPOCK1 ANKRD36B APOB AGO2 CALB2 TM7SF3 RERG COXFA4L3 CILK1 ZNF786 COL1A1 EFHD1 XXYLT1 ASB6 ANKRD6 NRTN ZNF219 PTPRE DAB1 NOG VPS37D
PIGV GLTP GINS4 ITGB5 SIK2 OMA1 MAPK14 ZNF185 PMP22 ANKRD36 GRIK4 CIMIP5 CNNM2 ANKRD39 SNRPE PXN RAI1 EPC1 ADRA1B IDE HAX1 SLC2A4 SNX18 BCAS4 TAF1C
UPK2 ZBTB20 STAT6 CNEP1R1 WDR18 TCEA2 UBE2Q1 PDS5B SLC39A13 SHROOM1 SLC25A45 MTCL2 SLC9A7 TRAPPC5 POMK RAB27A RHOF PRICKLE4 FRS3 KAT5 NME1-NME2 NME1 CSMD3 PRND ANKRD31
DIP2B SPG11 INKA1 EPHB1 MND1 POLR3E STK17A TOR2A DOP1A GDF5 TNK2 EPHA4 DEF6 RNF7 MTMR4 NPC1 ALKBH2 BCL2L1 NFAM1 RAD51D RNF224 CDC37 SMIM29 TCF7L2 SNX10
TBX6 KCNIP2 CATSPERG MISO1 SH3RF3 ZNF20 PPP6R2 TTLL4 TNFRSF21 PDRG1 NECTIN1 RHOC MICB IL17RD PCDH1 MEGF10 NPR1 NPR2 GPRC5B FGF18 STAG1 NTRK1 GATAD1 STAG2 LOC100509620
PPM1J ASMTL BECN1 CDC42EP2 MARCHF7 SCAF11 LRRC71 TMEM82 TTC39A AHCYL1 CLDN1 FAM184A GRK5 SRGAP1 GET1 FABP6 ARPC3 TMC7 FDXACB1 CFAP68 IL18R1 PDZD9 USP42 CYREN ATN1
AQP7 FLNB SORCS2 PDE5A ACSS2 CARMIL1 TAFA2 FAM220A INSRR MAML2 EPB41L4B CCDC71L SCRN2 WNT9A NHEJ1 PIEZO1 FNTB HAO2 ADRA2B GRIN2A ATAD2B AP4E1 USH1G OTOP2 SLC30A5
RAPGEF1 YARS2 ODAD1 KCNE1 ZFTA PLK3 CPSF1 VPS18 FGF1 PXYLP1 C20orf203 DUSP13B PEX5 RPL10A ATP5MC2 RAC3 TPRA1 C1S CST9 SEPTIN5 MRPL39 TSEN54 CASKIN2 LSM11 NSG2
STYK1 RUSC1 HNRNPUL1 PDE2A THBS1 LY6G5C PDIA6 METAP1 GTF2H2 FITM2 MED23 NECAB2 DTX4 ARHGEF17 PLXNB3 MAP3K5 PFKFB3 INKA2 DDX20 ACBD4 ASNSD1 ASDURF CCDC85A BCL6B UBE2L6
CLU CLUL1 IRGM TGM2 CDC20B TMTC2 TP53I3 RBIS STX3 PRDM4 VTA1 NMBR DIAPH1 AADAT CEMIP2 MTERF1 CDH23 NFILZ JRK CENPM REEP5 SELENOM RCC1 HSD17B14 SIX5
CDC73 GDPD1 PRDM8 OXCT1 NEDD4L RAMP1 ZNF746 AKAP12 ST8SIA1 MC5R UQCC2 COL27A1 GH1 POLQ PLCB1 IFI16 ALG10B CYRIB NR4A1 ELK4 ASCL5 MOK TNNI2 OLFML3 PRAC2
ARMC12 USP36 DST DAPK2 NHLRC1 CD274 ACHE SDCBP2 DLX2 LKAAEAR1 RPEL1 ZNF3 TTL SUFU SPART LIMK2 KCNIP3 MET UBA1 LYSMD3 FMO4 SENP3 ANKRD44 LRRC8C SLC14A2
TINF2 TIPE2 SYS1 ITGA9 COL1A2 HIC1 APBB2 AOC2 KIRREL1 B4GALT4 TMPRSS7 ZNF341 ACTR1A C11orf86 ZNF491 DTWD2 DSEL RPRM SMCO4 ARHGAP22 PLEKHG2 HOXC10 ZBTB45 RIMKLB ITGA4
TPD52L2 PRSS48 ZNF354A RASD1 ABHD6 RBM4B SCNN1G LINGO1 METTL5 PYGO2 LOC101928120 ADRA1D SYNM STUM CIB2 BRPF3 UBE4B PDGFRA ABCC5 RAD52 AHCYL2 IFT46 TMEM95 TEDC1 TBC1D4
C3orf49 DENND6B CC2D2A TSHR NCEH1 ARTN CHD9 PCDHGC3 LGR6 ZNF778 MED13L TRABD2B APP RNF215 TCAF2 VEGFA SVIL PRICKLE1 FRA10AC1 TMEM158 DNAAF2 DDAH2 C19orf12 DCLRE1B AP4B1
PRRC2C TIMM22 CATSPERZ NDST3 PYROXD1 CCDC42 EPHB6 ZNHIT2 CEMIP RTN4R METTL26 TFE3 STAM2 ELF3 LIX1 CD300LG ZBBX PLCD3 SGK1 RAB3IP HOXC5 TMEM267 GMIP MATCAP2 ANKRD10
CAPN2 MYO1D WNT2B LPGAT1 ZFYVE9 ASNS CDK2AP1 NRXN2 PAGR1 ARL4A BACH1 SLC14A1 LRP5L SACK1D MYOM3 BUB1B-PAK6 KCTD6 SYT17 N4BP2 PVRIG MYO7A CEP135 KLC2 NCKIPSD C12orf57
SYCE3 PARL GAREM1 SLC60A2 REPS1 KMT2B FBRS ZZZ3 HDAC10 OPTN CCDC3 ARL2 MAFB ANKRD36C SERPINE2 SCAI MICA DHRS7 FCHO2 NDUFAF6 ALG10 ISCU ZNF319 USB1 TOMM6
ZC3H10 RAB13 OLFM1 CDH12 TCF7L1 H2AZ2 FGF8 POLR2J2 TDRD7 ATXN7L1 CTCF NOB1 OR2L13 HBQ1 ABR RGS9 STIM1 TMPO BAZ2A ELL2 KLHDC8B PITPNM1 ST6GALNAC2 TNFAIP3 VEZT
FGD6 ABLIM3 IFT38 GNAI1 WRAP53 TP53 LRRC49 POM121L2 ZSWIM7 HEXIM1 FIGLA TMEM92 G3BP1 ZNF865 GRM8 DGKZ BASP1 THAP10 STK32B SULF2 SOCS1 LPCAT4 RCAN1 LRATD2 GAS2L1
MATN2 DLG3 NAA50 GTF2IRD2B HINT3 GAD1 DAGLA RGMB MGAT4B TMEM106C MAPK1IP1L TMEM51 BDNF NDUFA6 GNPTAB CARMIL2 KMO CAV1 QRICH1 BAIAP2L1 FERMT3 MED11 SOCS3 CBLN2 DNMT3B
EFNB1 NR3C1 CDK5RAP3 MOB3A IZUMO4 RPGR CDK9 PPIP5K1 P4HA1 CASP8 CDK17 PFDN4 ZNRF1 NUDT8 C2 HEY1 SLC36A1 ZFAND4 SLC16A3 MORC4 NOM1 HDAC5 IL6R CDK6 CAMK2D
CRABP2 PLEC SNX17 EIF2B4 ADRA2A MYOF RNF150 RFX7 FXYD3 SOCS2 FEM1A SCN2A MERTK AJM1 ADORA2A GRAMD1C PIP5K1C HERC5 NEK5 COPZ1 DPYSL3 PSMC3IP MYO1B NYAP1 SCN3A
SDK1 CEACAM1 KIF26A STK35 ERLIN2 ANKRD2 PRCC CCDC144A INPP5K SRD5A3 NKAIN2 TTC33 MKLN1 JAG1 DNMT3A TFEB FBXL19 CSK AIPL1 SLC25A1 EIF3F SUDS3 DLK2 SUOX RHOU
NPDC1 HTR1D NEK1 EIF2D MED13 MMP17 CBFA2T3 MC3R PMPCB MUCL1 OXR1 PREP ALCAM ZSCAN31 P3H2 LRIG2 AP5S1 KATNBL1 HS1BP3 FLVCR2 EEF1AKMT4-ECE2 EEF1AKMT4 ALG3 ROR1 CHMP7
CARM1 CEP85 BEND6 TLCD3B ZNF783 CIZ1 TPD52L1 KCNT1 ALG1L1P MDP1 PSMD9 HPD XKR9 LACTB2 PPM1F ZNF700 LRP11 GRPR PCNA CREBBP CDS2 MRPL2 KLC4 SCN1A CPNE7
MOV10L1 TRMT112 PRDX5 ALPL FARP1 MAP2 IFRD2 LOC101928764 GIMD1 CKAP5 DUSP23 GCLC NRG1 MYCN HOXB5 DMTN MRPS17 ZC3H7B RANGAP1 CFAP276 SNX32 MECOM ASTL XTBD1 PLEKHG5
HSD3B7 TONSL PTHLH IDUA OSBP2 VCF2 SZRD1 ATP2C1 IGSF11 KIF1B RSAD1 CEBPD GREB1L HS3ST1 MRPL17 RND3 PCBD2 ZNF282 ARRB2 ECI1 EARS2 SEMA5B ARK2N PPIB GLI1
DKK1 MRAS SLC25A5 OAF MRPS2 PIERCE1 ADRM1 TPM1 TTC31 CCDC142 CAMTA1 ATP6V0D1 UST TMBIM6 C1QTNF6 NCOA7 PLK2 SP7 TAS1R1 NOL9 SQSTM1 GHDC CIART NCOR2 ETF1
NPY1R CFAP54 TMEM201 USP48 SETBP1 INSL6 TM4SF18 PSMD3 WDR41 SEC14L1 NR6A1 AMMECR1L FKBP7 PNPLA6 TFAP2C PANK4 NCBP2L AGRN DNAH2 PIGZ PCED1B AMIGO2 GMPS LHFPL6 NUTM1
NOP10 RGMA ESR2 BAIAP2 EXOG DYRK4 SEMA3D CRYBG1 SH3GL1 UBFD1 SLC61A1 PTPRM NEDD4 GLOD5 OTUD3 RDH5 MIEN1 TREX1 PRKAG2 WDR5 MTA3 LARP1 TEX2 STX16 HSPA2
HECTD1 ADSS2 SPATA24 FANCI SIDT2 NUDT4B TRPC4 MTF1 ECHDC2 CCDC9 ARL14EPL TSSC4 ELMO1 PUM2 TGFA LIMS1 SEC22C VARS1 SPIN1 LPXN GRK2 PPRC1 NAV1 TACC2 BAMBI
NUDT3 SELL DPY19L1 LIG3 IL6 PCDHGA11 PKIG SS18L2 RPN2 FHOD3 MAFA SPAG7 FSIP2 HARBI1 ATG13 TPTE2 USP2 FRS2 RFNG GPS1 TMEM184B TXNRD1 DGAT1 TIPARP SPOCD1
MROH8 MYO18A PPP1R13L CSNK1A1 GUCY1A2 ATP8B3 SH3GLB1 FLRT3 LGI4 KCNH4 NFKB2 HAUS7 NFE2L2 AP5B1 KANSL1 ING2 MCIDAS MICAL3 XYLB DUSP1 YWHAG PPIF WIZ POLR1G CCDC88C
EP400 CEBPB ERMN NBPF1 HOXA5 ATL3 AXIN1 HAS2 SLC8B1 C19orf25 GPR160 TSPAN18 UQCR11 EEF2K CYP19A1 DNM2 DRD1 FGF19 TFAM MIEF2 RUSC2 RBM27 SPTB PCDHGA12 STMP1
SF3A3 BCO2 CNNM4 TTLL1 CCDC110 JADE1 DYNC1LI2 DPP9 RNF43 ELN DECR1 DRC12 UVSSA KLHL32 B3GAT2 THRA TIGD2 RUFY4 LRRC8A KYAT1 TNFRSF19 MYH7B GSS BOD1 IPO13
BCAR3 ACTL10 RTN4RL1 MOB3B MUC1 NTM ADGRL2 ZPBP NATD1 SURF4 GJC3 DUSP7 MGRN1 HRH1 ATMIN ST3GAL5 RPS26 LPCAT3 FUT8 SDC1 NPFF MAP1S RGS20 LMTK2 EPPIN-WFDC6
